Organism: Homo sapiens
Source: TFLink, small- and large-scale evidence

Targets (2):
BARD1, MLH1

Transcription factor: MRPL36 (mitochondrial ribosomal protein L36)
